Handedness
Homo sapiens, Harmonizome dataset DisGeNET Gene-Phenotype Associations

Link: https://www.disgenet.org/browser/0/1/0/C0023114
Set type: phenotype
Association: gene-phenotype associations curated from genetic association studies
Measurement: genetic association by data aggregation from genome-wide association and other genetic association studies

Genes (7):
- ARL17A (ARF like GTPase 17A)
- ARL17B (ARF like GTPase 17B)
- LRRC37A2 (leucine rich repeat containing 37 member A2)
- PCSK6 (proprotein convertase subtilisin/kexin type 6)
- RSPH14 (radial spoke head 14 homolog)
- SCN11A (sodium voltage-gated channel alpha subunit 11)
- WNT3 (Wnt family member 3)
